Benign essential tremor syndrome
Homo sapiens, Enrichr library Rare Diseases AutoRIF ARCHS4 Predictions

Set type: genes associated with a disease
Resource: https://amp.pharm.mssm.edu/geneshot/

Genes (200):
PKD1, AIFM3, HPR, C8A, THRA, CALM3, FAM163B, DNM1, RPH3A, FAM168A, ITPK1, PPP1R9B, GABBR1, AGAP2, GPRC5B, SLC6A7, BSN, CHRM1, ATP1A3, SIRPA, AK5, SBF1, BCL2L2, YWHAG, TP53INP2,
ADD1, KCNC1, SLC6A17, MAP3K10, DGKZ, DLG4, KCNA2, SORT1, SNPH, ZER1, GNB1, CA11, ARL8A, MAPK8IP1, SLC8A2, ATXN7L3, PPFIA4, SLC22A1, KCNJ4, OGDHL, PTGDS, SPTBN4, ABR, ATN1, CLIP2,
SLC6A1, PLG, GLUD1, SV2B, PDZD4, PACSIN1, CLPTM1, ITIH4, NPTXR, CHD5, MAPRE3, CPLX2, PNMA8B, PPFIA3, SYN1, PLEKHB1, VSNL1, FBXL16, KCNT1, CADM3, TPPP, MINK1, AGT, SEPTIN4, MAPK8IP3,
TMEM63B, PAH, ARHGEF25, TMEM151B, MAOB, SNAP25, LMTK3, PAQR6, GABRD, ADAM11, STXBP1, NRXN2, KIAA0513, ADGRB2, ABCA2, SNCB, RP5-1187M17.10, SLC17A7, SCN1B, RAP1GAP, SCAMP5, DCTN1, LGI3, CDK18, LMTK1,
HCN2, CAMK2B, CDC42BPB, CNTNAP1, NDRG2, ORM2, IQSEC2, KCNS1, SLC25A23, NCS1, NACC2, F2, DIRAS1, HPCA, NDRG4, ACAP3, SYP, GDI1, PC, SPTAN1, SLC12A5, ITIH1, IQSEC1, GIT1, PHYHIP,
KIF1A, CHN1, AGAP3, CPLX1, NUCB1, DNAJC6, GABARAPL1, CTIF, NRGN, ARHGEF11, B3GAT1, FAIM2, BRSK1, EPB41L1, NCDN, ATP2B2, DNAJB2, TAOK2, PI4KA, CAMK2A, ATRN, TOLLIP, PIP5K1C, IDS, KLC2,
CPB2, SYNGR1, CLSTN3, GNAO1, CAMKK2, SLC25A18, MTSS2, PRKAR1B, PHF24, C8B, SEPTIN5, PPP2R2C, KCNJ9, NGEF, SYN2, TEF, YWHAH, ASPNAT, GRINA, STX1B, ARF3, CEND1, TUBB4A, PLEKHM2, SLC1A2,
LYNX1, PCDHGC5, KCNH3, TOM1L2, PPP6R2, DNAJC5, KCNJ10, CAMTA2, MTURN, MAP1A, ACSM5, MAT1A, SPRYD3, HPCAL4, PRKACA, GRIN1, PPP3R1, IGSF8, KIF5A, ALDH4A1, RIMS3, GAS7, MAP4, TF, WBP2
